Disease: Panic Disorder
Species: Homo sapiens
Database: Comparative Toxicogenomics Database
Identifier: MESH:D016584

Marker or mechanism genes (4):
- ADORA2A (adenosine A2a receptor): PMID 12825092
- ADRA2A (adrenoceptor alpha 2A): PMID 14656453
- CCKBR (cholecystokinin B receptor): PMID 8878350
- INS (insulin): PMID 12073167
